CISATRACURIUM BESYLATE
Homo sapiens, Harmonizome dataset DGIdb Drug Targets 2026

The (1R,1'R,2R,2'R)-diastereoisomer of atracurium besylate. Commercial preparations of atracurium are mixtures of 10 stereoisomers, of which cisatracurium generally constitutes about 15%. Cisatracurium besylate is about 3 times more potent than the mixture of atracurium isomers as a neuromuscular blocking agent, and is used as a muscle relaxant for endotracheal intubation, to aid controlled ventilation, and in general anaesthesia. (Chemical Entities of Biological Interest Ontology, CHEBI_3721)

Link: https://dgidb.org/results?searchType=drug&searchTerms=CISATRACURIUM BESYLATE
Set type: drug
Association: protein-drug associations by data aggregation and curation
Measurement: association by data aggregation

Genes (7):
CHRNA2 CHRNG CHRND CHRNE CHRNB1 CHRNA1 CYP3A4
